GO term: MRF binding
Species: Homo sapiens
Database: Gene Ontology annotations
Description: Binding to Myogenic Regulatory Factor (MRF), a member of the basic Helix-Loop-Helix (bHLH) superfamily of transcription factors.
Identifier: GO:0043426
Parent terms: is a bHLH transcription factor binding
Aspect: molecular function
Evidence codes: IDA direct assay; IEA electronic annotation; ISS sequence or structural similarity

Genes annotated directly (5):
- CREBBP (CREB binding lysine acetyltransferase): enables, IDA PMID:8621548
- BHLHE41 (basic helix-loop-helix family member e41): enables, ISS; IEA
- KDM1A (lysine demethylase 1A): enables, IDA PMID:20833138; IEA
- KLF5 (KLF transcription factor 5): enables, IEA
- BHLHE40 (basic helix-loop-helix family member e40): enables, ISS; IEA
